Organism: Macaca mulatta
Source: Gene Ontology annotations
Aspect: cellular component
Evidence codes: IBA biological aspect of ancestor; IEA electronic annotation

Genes annotated directly (7):
- A0A5F8AJF2: part of, IBA; IEA
- LAMTOR1 (late endosomal/lysosomal adaptor, MAPK and MTOR activator 1): part of, IEA; IBA
- LAMTOR2 (late endosomal/lysosomal adaptor, MAPK and MTOR activator 2): part of, IEA; IBA
- LAMTOR3 (late endosomal/lysosomal adaptor, MAPK and MTOR activator 3): part of, IBA; IEA
- LAMTOR4 (late endosomal/lysosomal adaptor, MAPK and MTOR activator 4): part of, IEA; IBA
- LAMTOR5 (late endosomal/lysosomal adaptor, MAPK and MTOR activator 5): part of, IBA; IEA
- SLC38A9 (solute carrier family 38 member 9): colocalizes with, IEA

GO term: Ragulator complex
A vacuolar membrane-anchored guanine nucleotide exchange factor (GEF) complex for the Rag GTPases (Gtr1-Gtr2 GTPase complex GO:1990131) in TORC1 signaling pathway. In human, Ragulator is comprised of the membrane anchor subunit LAMTOR1 (Meh1p in S. cerevisiae, Lam1 in S. pombe), a GEF subunit LAMTOR2 ( Slm4 in S. cerevisiae , Lam2 in S. pombe ) , LAMTOR3 (no S. cerevisiae ortholog identified, Lam3 in S. pombe) , LAMTOR4 (no S. cerevisiae ortholog identified, Lam4 in S. pombe), and LAMTOR5 (no S. cerevisiae or S. pombe ortholog identified).
Identifier: GO:0071986
Synonyms: MAPKSP1/ROBLD3/C11orf59 complex; Rag GEF
Parent terms: is a guanyl-nucleotide exchange factor complex; is a membrane protein complex; part of vacuolar membrane
